GO term: L-alanine:oxo-acid transaminase activity
Species: Mus musculus
Database: Gene Ontology annotations
Description: Catalysis of the reaction: L-alanine + a 2-oxocarboxylate = an L-alpha-amino acid + pyruvate.
Identifier: GO:0047635
Synonyms: alanine-oxo-acid aminotransferase activity
Parent terms: is a amino acid transaminase activity
Child terms with annotated genes: L-alanine:2-oxoglutarate transaminase activity (2); L-serine:pyruvate transaminase activity (1); L-alanine:glyoxylate transaminase activity (3)
Aspect: molecular function
Evidence codes: IEA electronic annotation

Genes annotated directly (2):
- Agxt (alanine-glyoxylate aminotransferase): enables, IEA
- Agxt2 (alanine-glyoxylate aminotransferase 2): enables, IEA

Further genes annotated to more specific terms (3):
Gpt2 Gpt Mgat4a
